GO term: interleukin-4 binding
Species: Danio rerio
Database: Gene Ontology annotations
Description: Binding to interleukin-4.
Identifier: GO:0019979
Synonyms: IL-4 binding
Parent terms: is a growth factor binding; is a cytokine binding
Aspect: molecular function
Evidence codes: IBA biological aspect of ancestor; IDA direct assay

Genes annotated directly (2):
- il2rgb (interleukin 2 receptor subunit gamma b): enables, IBA
- il4r.1 (interleukin 4 receptor, tandem duplicate 1): enables, IDA PMID:22547699
